Organism: Mus musculus
Source: miEAA, GO Annotations indirect mature

microRNAs (4):
mmu-miR-146a-5p, mmu-miR-146b-5p, mmu-miR-335-3p, mmu-miR-3473c

microRNA set: CD4-positive, alpha-beta T cell activation (GO:0035710)
